Organism: Homo sapiens
Source: Rat Genome Database disease ontology annotations
Evidence codes: IDA direct assay; IEP expression pattern

Genes annotated directly (5):
- EEF2 (eukaryotic translation elongation factor 2): IEP PMID:24589652
- MIR139 (microRNA 139): IEP PMID:26449464
- SUFU (SUFU negative regulator of hedgehog signaling): IEP PMID:30790292
- LRRC32 (leucine rich repeat containing 32): treatment, IDA PMID:40873341
- NCAM1 (neural cell adhesion molecule 1): disease progression, IEP PMID:20219118

Disease: brain glioblastoma multiforme
A brain glioma that has material basis in abnormally proliferating cells derives from glial cells, has symptom seizure, headaches, nausea and vomiting, memory loss, changes to personality, mood or concentration; and localized neurological problems.
Identifier: DOID:3073
Synonyms: brain glioblastoma; glioblastoma multiforme of brain
Parent terms: is a brain glioma; is a glioblastoma
